Puccinia striiformis f. sp. tritici PST-78: curated Gene Ontology annotations
Source: UniProt-GOA
Evidence codes: IDA direct assay; IPI physical interaction

effector-mediated suppression of host pattern-triggered immunity (biological process, GO:0052034)
- PSTG_12806 (Uncharacterized protein): involved in, IDA PMID:31804478

host cell chloroplast (cellular component, GO:0033652)
- PSTG_12806: located in, IDA PMID:31804478

enzyme inhibitor activity (molecular function, GO:0004857)
- PSTG_12806: enables, IPI with UniProtKB:Q7X9A6 (part of effector-mediated suppression of host pattern-triggered immunity; occurs in host cell chloroplast; has input UniProtKB:Q7X9A6) PMID:31804478

protein binding (molecular function, GO:0005515)
- PSTG_12806: enables, IPI with UniProtKB:Q7X9A6 (part of effector-mediated suppression of host pattern-triggered immunity) PMID:31804478
